GO term: UFM1 activating enzyme activity
Species: Caenorhabditis elegans
Database: Gene Ontology annotations
Description: Catalysis of the activation of the small ubiquitin-related modifier UFM1, through the formation of an ATP-dependent high-energy thiolester bond.
Identifier: GO:0071566
Parent terms: is a ubiquitin-like modifier activating enzyme activity
Aspect: molecular function
Evidence codes: IBA biological aspect of ancestor; IDA direct assay

Genes annotated directly (1):
- uba-5 (Ubiquitin-like modifier-activating enzyme 5): enables, IDA PMID:23449979; IBA
